GO term: negative regulation of signal transduction
Species: Macaca mulatta
Database: Gene Ontology annotations
Description: Any process that stops, prevents, or reduces the frequency, rate or extent of signal transduction.
Identifier: GO:0009968
Synonyms: down regulation of signal transduction; down-regulation of signal transduction; downregulation of signal transduction
Parent terms: is a regulation of signal transduction; is a negative regulation of cell communication; is a negative regulation of signaling; is a negative regulation of response to stimulus
Regulates: negatively regulates signal transduction
Child terms with annotated genes: negative regulation of cytokine-mediated signaling pathway (54); negative regulation of platelet-derived growth factor receptor signaling pathway (9); negative regulation of receptor guanylyl cyclase signaling pathway (3); negative adaptation of signaling pathway (14); termination of signal transduction (3); negative regulation of Wnt signaling pathway (125); negative regulation of vascular endothelial growth factor receptor signaling pathway (7); negative regulation of lipopolysaccharide-mediated signaling pathway (10); negative regulation of toll-like receptor signaling pathway (20); negative regulation of toll-like receptor 2 signaling pathway (3); negative regulation of toll-like receptor 4 signaling pathway (9); negative regulation of toll-like receptor 5 signaling pathway (1); negative regulation of fibroblast growth factor receptor signaling pathway (10); negative regulation of insulin-like growth factor receptor signaling pathway (6); negative regulation of G protein-coupled receptor signaling pathway (62); negative regulation of Notch signaling pathway (24); negative regulation of Toll signaling pathway (1); negative regulation of smoothened signaling pathway (18); negative regulation of insulin receptor signaling pathway (24); negative regulation of antigen receptor-mediated signaling pathway (34); negative regulation of neurotrophin TRK receptor signaling pathway (2); negative regulation of growth hormone receptor signaling pathway (3); negative regulation of transmembrane receptor protein serine/threonine kinase signaling pathway (83); negative regulation of GDF15-GFRAL signaling pathway (1); extracellular negative regulation of signal transduction (1); negative regulation of glutamate receptor signaling pathway (1); negative regulation of vascular endothelial growth factor signaling pathway (8); negative regulation of signal transduction in absence of ligand (13); negative regulation of ERBB signaling pathway (21); negative regulation of Fas signaling pathway (1); negative regulation of hepatocyte growth factor receptor signaling pathway (1); negative regulation of intracellular signal transduction (556); negative regulation of receptor signaling pathway via STAT (19); negative regulation of Fc-gamma receptor signaling pathway involved in phagocytosis (1); negative regulation of CD40 signaling pathway (2); negative regulation of integrin-mediated signaling pathway (2); negative regulation of apoptotic signaling pathway (141)
Aspect: biological process
Further genes annotated only to more specific terms: 973
Evidence codes: IBA biological aspect of ancestor; IEA electronic annotation

Genes annotated directly (4):
- GGNBP2 (gametogenetin binding protein 2): involved in, IBA
- INPP5D (inositol polyphosphate-5-phosphatase D): involved in, IBA
- MPIG6B (megakaryocyte and platelet inhibitory receptor G6b): involved in, IBA; IEA
- UBASH3B (ubiquitin associated and SH3 domain containing B): involved in, IBA

Genes annotated directly: involved in, IEA (24):
ACVR1, BRAP, CD22, DDIT4, DDIT4L, DUSP3, ERBB3, ERF, GSK3A, GSK3B, HHIP, KIF26A, LOC100425060, LOC114669832, LRRK2, MBIP, MOCS2, NFKBIL1, NLRP12, NOL3, OVOL2, OVOL3, SOCS2, TRAIP
